G5EFS9
Caenorhabditis elegans, GTRD 18.06

Method: at least one ChIP-seq meta-cluster of the factor in the promoter, -1000 to +100 bp from the transcription start site

Bound genes (2347):
21ur-10250, 21ur-10270, 21ur-10291, 21ur-10328, 21ur-10433, 21ur-10547, 21ur-10581, 21ur-10890, 21ur-10927, 21ur-10941, 21ur-11151, 21ur-11261, 21ur-1133, 21ur-11392, 21ur-11395, 21ur-11431, 21ur-11432, 21ur-11520, 21ur-11529, 21ur-11631, 21ur-11828, 21ur-11836, 21ur-11860, 21ur-12119, 21ur-12279,
21ur-12380, 21ur-12400, 21ur-12468, 21ur-12485, 21ur-12499, 21ur-12556, 21ur-1261, 21ur-12729, 21ur-12748, 21ur-12756, 21ur-12807, 21ur-12945, 21ur-13112, 21ur-13202, 21ur-13256, 21ur-13268, 21ur-13331, 21ur-13371, 21ur-13468, 21ur-1359, 21ur-13616, 21ur-13751, 21ur-13946, 21ur-13979, 21ur-14023,
21ur-14027, 21ur-14129, 21ur-14185, 21ur-14251, 21ur-14295, 21ur-14449, 21ur-14492, 21ur-14537, 21ur-14718, 21ur-14806, 21ur-15008, 21ur-15210, 21ur-15257, 21ur-15419, 21ur-15674, 21ur-1645, 21ur-1815, 21ur-1865, 21ur-1880, 21ur-1908, 21ur-2239, 21ur-2361, 21ur-2599, 21ur-266, 21ur-2888,
21ur-3479, 21ur-3542, 21ur-3824, 21ur-3995, 21ur-4109, 21ur-4180, 21ur-4225, 21ur-4616, 21ur-4977, 21ur-5052, 21ur-5279, 21ur-5528, 21ur-5629, 21ur-5640, 21ur-5791, 21ur-5888, 21ur-6072, 21ur-6138, 21ur-6356, 21ur-6373, 21ur-6404, 21ur-6489, 21ur-6496, 21ur-6681, 21ur-7201,
21ur-7304, 21ur-7600, 21ur-7683, 21ur-7749, 21ur-7860, 21ur-8058, 21ur-8200, 21ur-8209, 21ur-839, 21ur-865, 21ur-8889, 21ur-8907, 21ur-8976, 21ur-9015, 21ur-926, 21ur-944, 21ur-9530, 21ur-9533, 21ur-9818, 21ur-9826, 21ur-9930, aak-2, aakg-4, aakg-5, aat-3,
abhd-11.2, abtm-1, acbp-6, acdh-9, acin-1, acl-6, aco-2, acs-19, act-1, act-2, adt-2, agt-1, agt-2, AH9.7, ahsa-1, aip-1, aipl-1, aka-1, akap-17A, akir-1, akt-2, alg-1, alg-5, algn-5, alh-1,
alh-10, alh-3, alh-9, allo-1, anc-1, anr-43, apb-1, apg-1, app-1, aps-1, aps-3, arf-1, arf-6, arp-1, arrd-21, asb-2, asg-2, asna-2, aspm-1, atad-3, atf-6, atfs-1, atg-2, atg-3, atg-9,
atm-1, atp-1, atp-2, atp-3, atp-4, attf-2, attf-3, atx-2, B0041.8, B0041.9, B0205.9, B0212.t1, B0228.t1, B0250.15, B0250.19, B0361.13, B0393.10, B0393.12, B0393.8, B0395.3, B0412.6, B0412.7, B0432.10, B0491.6, B0495.9,
B0511.17, B0523.6, B0546.4, bag-1, bath-36, bath-42, bet-2, bir-1, bop-1, brc-1, btf-1, byn-1, C01B10.48, C01C4.5, C01F6.15, C01G10.7, C02F12.t1, C02F5.10, C02F5.15, C03A3.8, C03A3.t1, C03H5.3, C03H5.5, C04A11.t1, C04A2.11,
C04A2.t1, C04E7.t1, C04G6.12, C05C10.3, C05D2.16, C05D2.17, C05G6.t1, C06A1.9, C06A5.3, C06B3.6, C06B3.7, C06B8.15, C06B8.t3, C06G1.t1, C07A12.19, C07D8.6, C07E3.15, C07H6.15, C07H6.17, C07H6.2, C07H6.9, C08B11.13, C08D8.3, C08D8.6, C08E8.12,
C08F8.13, C08F8.9, C09B7.2, C09F5.1, C09H10.11, C09H10.13, C09H10.19, C09H10.5, C10C6.8, C10F3.15, C13B4.1, C14A11.2, C14A11.9, C14B9.10, C14B9.t2, C14C10.8, C14F11.14, C14F11.26, C14F11.29, C14F11.31, C14F11.t1, C14F5.10, C14F5.11, C15C6.5, C15C6.t1,
C15C7.12, C15H11.11, C16A11.10, C16A3.11, C16A3.15, C16B8.t2, C16B8.t3, C16C10.4, C16D9.10, C16D9.11, C16D9.12, C16D9.13, C16D9.t2, C17C3.22, C17C3.23, C17D12.15, C17D12.5, C17D12.8, C17D12.t1, C17G1.9, C17G10.14, C17H12.2, C18A11.13, C18A11.t1, C18A3.12,
C18A3.14, C18B12.4, C18B12.9, C18B2.4, C18D11.3, C18E9.5, C18H7.16, C24G6.10, C24G6.12, C24G6.8, C24H11.13, C24H11.2, C24H11.t1, C24H12.4, C25A1.16, C25F6.10, C25F6.12, C25F6.15, C26B2.12, C26C6.12, C26D10.4, C26F1.13, C26F1.14, C26F1.3, C27A2.10,
C27C12.1, C27C12.4, C27F2.9, C27H5.9, C27H6.12, C27H6.5, C28G1.2, C28G1.9, C28G1.t1, C29F7.t2, C30C11.14, C30E1.9, C30F12.2, C32D5.11, C32D5.8, C33A11.2, C33A12.3, C33A12.4, C33G3.12, C33G3.t2, C34B7.1, C34C12.2, C34C12.8, C34E10.10, C34E11.20,
C34E11.9, C34G6.13, C35B8.3, C35C5.9, C36B1.16, C36B7.6, C36E8.11, C37A2.8, C37A2.t1, C37C3.16, C37C3.2, C37C3.9, C37H5.15, C37H5.16, C37H5.5, C39E9.12, C41C4.11, C41C4.20, C41C4.9, C42D4.13, C42D4.17, C42D8.14, C42D8.t1, C43G2.25, C43G2.30,
C43G2.t1, C45B11.8, C45B11.9, C45G9.11, C45G9.2, C46C2.12, C46F11.8, C47B2.2, C47D12.2, C47E8.11, C47E8.4, C47E8.t1, C49A9.10, C49H3.14, C49H3.3, C50B6.3, C51F7.3, C51F7.4, C52E4.14, C52E4.8, C53B7.8, C53C7.t1, C53C7.t2, C53H9.2, C53H9.3,
C54C6.9, C54E4.10, C54E4.5, C54G4.16, C54G4.7, C54H2.10, C55B7.13, C56C10.15, C56C10.7, calf-1, cap-2, cash-1, cbp-1, ccar-1, ccch-1, ccch-3, ccdc-12, ccdc-47, ccf-1, cct-1, cct-5, cct-6, cct-7, cct-8, cdc-14,
cdc-42, cdc-48.1, cdc-6, cdd-1, cdk-1, cdk-11.2, cdk-5, cdk-7, cdkr-3, cdl-1, cdt-1, cdt-2, cebp-1, cec-5, ced-9, ceh-100, ceh-38, cel-1, cept-2, cert-1, cgh-1, chaf-2, chd-7, chl-1, chmp-7,
chst-1, cic-1, cids-2, citk-1, citk-2, clh-5, clic-1, clpp-1, clsp-1, clu-1, cmtr-1, cmtr-2, cnk-1, cnnm-2, coa-4, coa-7, cogc-2, cogc-4, col-144, col-166, col-2, col-38, col-71, col-72, copz-1,
cox-4, cox-5A, cox-5B, cox-6A, cox-6B, cpf-1, cpf-2, cpn-3, cpna-3, cpr-9, cpsf-1, cpt-2, cpz-2, crh-1, crt-1, csc-1, ctf-4, ctg-1, cul-3, cul-4, cup-14, cyc-1, cyc-2.1, cye-1, cyk-4,
cyn-1, cyn-3, cyn-4, cyn-7, cyn-8, czw-1, D1005.10, D1005.4, D1007.20, D1007.22, D1046.11, D1046.16, D1046.6, D1046.t1, D1053.2, D2005.4, D2021.5, D2021.6, D2030.2, D2096.14, D2096.7, dad-1, daf-31, dagl-2, dap-1,
dbt-1, ddp-1, ddx-15, ddx-17, dhs-25, dhs-8, dib-1, din-1, disl-2, dkc-1, DL2.2, dld-1, dli-1, dna-2, dnj-10, dnj-11, dnj-12, dnj-13, dnj-14, dnj-19, dnj-22, dnj-28, dnj-9, dnsn-1, dog-1,
dot-1.1, dpl-1, dpm-3, dpsm-1, dpy-23, drap-1, drr-2, dsh-2, DY3.11, DY3.12, DY3.8, dyn-1, E01A2.9, E01B7.2, E02C12.12, E02D9.1, E03E2.t1, E03H4.8, E03H4.9, E04F6.6, ears-2, ech-5, ecps-1, edc-4, eea-1,
eef-1A.1, eef-1A.2, eef-1B.1, eef-1B.2, eef-1G, eef-2, eel-1, eelo-2, efl-1, egg-5, egl-30, egl-4, ehbp-1, eif-2beta, eif-3.B, eif-3.C, eif-3.D, eif-3.E, eif-3.G, eif-3.I, eif-3.J, eif-6, ekl-4, elb-1, ell-1,
elo-6, elof-1, emb-1, emb-27, emb-5, enee-1, enpl-1, epc-1, epg-4, epg-8, epn-1, eri-5, exo-1, exos-2, exos-4.1, exos-8, F01D5.12, F01D5.14, F01G12.15, F01G12.t1, F01G4.6, F02C12.3, F02D10.11, F02D10.12, F02D10.14,
F02D10.t2, F02E9.1, F02E9.3, F02E9.5, F07E5.5, F07H5.5, F08A7.1, F08F3.8, F08G12.3, F08G2.13, F08G2.5, F08G5.15, F08G5.18, F08G5.21, F08G5.3, F08G5.t1, F08G5.t2, F08G5.t3, F09A5.10, F09A5.11, F09C8.2, F09E10.10, F09E10.14, F09E5.22, F09E5.3,
F09E5.9, F09F7.6, F09G2.14, F09G2.2, F10B5.2, F10C1.16, F10C1.17, F10C1.18, F10C1.t2, F10D7.5, F10E9.4, F10E9.5, F10E9.7, F10G7.9, F11A1.t2, F11A10.9, F12D9.t2, F12F6.11, F12F6.13, F12F6.14, F12F6.17, F13A7.14, F13C5.2, F13H8.2, F14B4.t1,
F14B8.t1, F15B9.14, F15B9.t1, F15D3.t1, F15G9.8, F15G9.t1, F15G9.t2, F16B12.6, F17C11.15, F17C11.4, F17E5.2, F17H10.1, F17H10.8, F17H10.t1, F18E3.11, F18E3.13, F18G5.6, F19B10.1, F19C6.11, F19C6.2, F20C5.10, F20D12.10, F20D12.12, F20H11.4, F21C10.10,
F21D5.7, F22F1.5, F22F1.6, F22F1.9, F22F1.t5, F22F1.t6, F22F1.t7, F23F1.10, F25B4.4, F25B5.3, F25D1.11, F25F2.1, F25F6.3, F25F6.4, F25F6.t1, F25F6.t2, F25H2.12, F25H2.14, F25H2.15, F25H2.16, F25H2.4, F25H9.7, F26D11.16, F26E4.14, F26E4.16,
F26F12.11, F26F12.15, F26F12.3, F26F2.7, F26F4.14, F27C1.16, F27C1.17, F27C1.2, F27D4.4, F27D4.7, F28C6.11, F28D1.13, F28F8.12, F28F8.t3, F29C4.12, F29C4.t1, F29F11.20, F29G9.10, F30A10.9, F30H5.4, F31B12.3, F31B12.6, F31B12.t1, F31D4.2, F31F7.1,
F31F7.5, F31F7.6, F32A11.1, F32A6.12, F32A6.t1, F32D8.13, F32D8.14, F32D8.5, F32E10.10, F33C8.7, F33C8.9, F33G12.t1, F33H2.2, F33H2.3, F35A5.8, F35G12.7, F35H8.10, F35H8.t1, F36A2.7, F36A2.9, F36H1.13, F37A8.7, F37C4.5, F37F2.2, F37F2.4,
F38A5.2, F38B7.15, F38B7.16, F38E11.10, F38E11.14, F38E11.9, F38E9.8, F38G1.t2, F38H4.16, F39B2.14, F40B5.2, F40F11.3, F40F11.5, F40F4.7, F40F8.1, F40F9.14, F40F9.15, F41D9.15, F41D9.t1, F41D9.t2, F41D9.t3, F41H10.36, F41H10.4, F42A10.12, F42A10.t1,
F42A10.t2, F42A6.6, F42A9.11, F42D1.5, F42D1.7, F42D1.t1, F42F12.14, F42F12.t1, F43C11.14, F43C11.6, F43C9.5, F43C9.t1, F44A2.10, F44A2.t1, F44B9.11, F44E5.14, F44E7.13, F44E7.17, F44E7.4, F44E7.5, F44E7.9, F45D3.10, F45D3.9, F46B6.15, F46F11.7,
F46F2.12, F46G11.11, F46G11.19, F46G11.t1, F46G11.t2, F46H5.2, F47B10.12, F47B7.12, F47D12.9, F47G4.9, F47G6.t1, F48A11.4, F48C11.5, F49C12.12, F49C5.14, F49C5.15, F49C5.t2, F49C5.t4, F49D11.13, F49D11.t1, F49D11.t2, F52D10.12, F52D10.7, F52H2.10, F52H2.14,
F52H2.t1, F52H2.t2, F53A3.7, F53B3.6, F53C11.5, F53C3.6, F53E10.1, F53F8.5, F53G12.12, F53G12.16, F53G12.4, F54B11.5, F54C4.4, F54C9.12, F54C9.14, F54C9.16, F54C9.17, F54C9.9, F54D10.5, F54D5.22, F54D5.7, F54D5.9, F54D8.6, F54D8.7, F54E7.10,
F54E7.11, F54F11.6, F54F12.5, F54H12.9, F55A11.1, F55A11.10, F55A11.11, F55F10.1, F55G7.1, F55H12.7, F56A8.3, F56B3.11, F56C11.3, F56C3.t1, F56C9.10, F56F3.10, F56F3.11, F56F3.t1, F56F4.10, F56F4.11, F56F4.t2, F56G4.6, F56H9.2, F57A10.2, F57B10.17,
F57B9.1, F57C2.5, F57F5.t1, F57G12.1, F57G12.6, F58A3.6, F58B3.6, F58D5.t1, F58G1.11, F58G1.9, F59A2.5, F59A6.11, F59A7.8, F59C6.15, F59C6.18, F59C6.19, F59E12.14, famh-136, farl-11, fars-1, fars-3, fau-1, faxc-1, fbxa-106, fbxa-33,
fbxa-90, fbxb-58, fbxb-72, fbxb-85, fbxc-23, fbxl-2, fce-2, fib-1, fipp-1, fipr-17, fkb-1, fkb-6, fmo-2, frg-1, frm-10, ftt-2, fubl-1, fust-1, gasr-8, gcc-1, gclm-1, gcn-1, gcn-2, gcy-33, gei-14,
ges-1, gex-3, gfi-3, git-1, gld-3, gldi-8, glel-1, glit-1, glr-6, gmeb-1, gmn-1, gmpr-1, gmps-1, golg-4, gpap-1, gpb-1, gpi-1, gpx-5, grk-1, grp-1, gsa-1, gst-1, gst-27, gst-42, gst-5,
gst-9, gtbp-1, gtsf-1, gut-2, H06I04.8, H06I04.9, H08J11.11, H08J11.13, H08J11.t3, H08J11.t4, H08J11.t5, H09I01.2, H14E04.2, H35N09.2, H41C03.3, haf-3, har-1, hat-1, hcp-1, hda-6, hecd-1, hel-1, herd-1, hex-3, hgo-1,
hil-1, hil-7, hip-1, his-24, his-37, his-48, his-58, his-59, his-66, his-67, his-68, hlh-11, hmg-6, hmgs-1, hpo-11, hpo-29, hpo-9, hpr-17, hpr-9, hrpa-1, hrpk-1, hrpr-1, hrpu-1, hrpu-2, hsp-1,
hsp-110, hsp-3, hsp-6, hsp-60, hsp-90, hsr-9, hst-2, htz-1, hut-1, hxk-3, hyls-1, icd-1, icd-2, icln-1, idhg-1, ifbp-1, ife-2, ifet-1, iff-1, iff-2, ift-43, ify-1, ikke-1, ile-2, ilkp-1,
ima-2, imb-1, imb-3, immt-1, imp-2, imp-3, impt-1, ins-39, intk-1, ints-1, ints-2, ints-4, ints-5, inx-12, inx-13, ippk-1, ire-1, iscu-1, isw-1, ivns-1, JC8.17, jhdm-1, jmjd-4, jtr-1, K01A2.10,
K01G5.10, K01G5.11, K02A4.4, K02A4.9, K02A4.t1, K02A6.3, K02C4.2, K02C4.7, K02C4.8, K02D10.4, K02D7.8, K02D7.t1, K02F3.2, K03B8.18, K03B8.t1, K03C7.11, K04B12.2, K04B12.8, K04C1.2, K04C2.10, K04C2.11, K04C2.t1, K04C2.t3, K04F10.7, K04G2.15,
K04G7.1, K05C4.2, K05C4.7, K05F1.6, K06A4.13, K06A4.t1, K06H7.7, K07A9.5, K07B1.7, K07C10.5, K07C10.t1, K07C5.11, K07C5.13, K07C5.3, K07D4.2, K07H8.14, K08B12.6, K08D12.3, K08E7.11, K08E7.12, K08E7.t1, K08F11.6, K08F11.7, K08F4.14, K08F4.3,
K09A11.t1, K09E2.3, K10B2.4, K10C3.10, K10D2.5, K10H10.11, K10H10.14, K11C4.6, K11D2.4, K11H12.1, K11H12.12, K11H12.13, K11H12.8, K11H12.t1, K11H3.11, K11H3.9, K11H3.t2, K12H4.5, kap-1, kars-1, kbp-4, kel-1, kel-3, kgb-1, kin-14,
kin-35, klp-13, klp-18, knl-1, knl-3, kup-1, kvs-3, lact-9, larp-1, larp-5, lbp-4, lbp-9, lea-1, lec-1, lelo-4, lem-2, lem-3, lem-4, lgg-1, lgg-2, lhgd-1, lias-1, lido-7, lig-4, lin-13,
lin-14, lin-15B, lin-23, lin-28, lin-35, lin-36, lin-38, lin-40, lin-46, lin-49, lin-53, lin-54, lin-66, lin-7, lin-9, linc-131, linc-153, linc-27, linc-44, linc-60, linc-78, linc-84, linc-91, linc-92, lipt-1,
LLC1.120, lnp-1, lpd-7, lron-10, lrpr-1, lsm-1, lsm-5, lsm-8, lst-5, lst-6, lsy-13, ltah-1.2, ltd-1, M01E10.5, M01E10.t1, M01E5.3, M01E5.4, M01E5.t1, M01F1.8, M01H9.3, M02F4.t1, M02F4.t2, M03C11.3, M03D4.78, M04F3.2,
M106.6, M163.12, M163.13, M163.15, M163.19, M28.13, M57.t1, M60.4, maa-1, maea-1, mak-2, malt-1, manf-1, mans-1, mans-3, mars-1, mbk-1, mboa-7, mcd-1, mcm-10, mcm-3AP, mcrs-1, mdf-2, mdh-2, mdl-1,
mdt-1.2, mdt-19, mdt-22, mdt-6, mdt-9, mec-6, mekk-3, mel-46, mes-2, met-1, metl-1, mev-1, mex-1, mfsd-13.1, mgrn-1, micu-1, mig-38, mig-5, mir-2214, mir-2218.1, mir-229, mir-239.1, mir-239.2, mir-253, mir-353,
mir-354, mir-392, mir-42, mir-43, mir-44, mir-47, mir-4936, mir-52, mir-53, mir-54, mir-55, mir-5549, mir-5551, mir-5595, mir-56, mir-64, mir-65, mir-66, mir-80, mir-8186.2, misc-1, mix-1, miz-1, mlc-5, mlcd-1,
mma-1, moag-4, mob-2, mob-3, moe-3, mog-4, mrck-1, mre-11, mrg-1, mrpl-12, mrpl-15, mrpl-17, mrpl-23, mrpl-28, mrpl-37, mrpl-40, mrpl-44, mrpl-45, mrpl-47, mrpl-49, mrpl-55, mrpr-1, mrps-28, mrps-7, mrt-2,
mtcu-2, mtg-1, mtm-5, mtx-1, mut-15, myrf-1, myrf-2, nap-1, nasp-2, natc-1, nbet-1, nbs-1, ndab-2, ndc-80, ndk-1, ndua-8, ndub-8, nduc-2, nduf-11, nduf-7, nduf-9, ndus-8, nduv-3, ndx-6, nefr-1,
nemt-1, nep-26, nex-2, nfm-1, nfx-1, nfyc-1, ngat-1, nhl-2, nhr-104, nhr-119, nhr-131, nhr-142, nhr-206, nhr-228, nhr-256, nhr-32, nhr-34, nhr-35, nhr-47, nhr-48, nhr-49, nhr-50, nhr-68, nhr-85, nhr-87,
nhr-88, nhr-97, nifk-1, nipi-3, nlp-76, nmat-2, nol-10, nol-53, nol-56, nol-58, nol-6, nola-3, nos-3, npp-12, npp-14, npp-18, npp-19, npp-20, npp-23, npp-3, npp-6, npp-7, npp-8, npp-9, nprt-1,
nra-2, nrde-2, nrde-4, nspc-17, nspe-8, nsph-1.2, nstp-10, ntl-11, ntl-2.1, nucb-1, nucl-1, nuo-1, nuo-2, nurf-1, nxf-1, ogt-1, orc-3, ostf-4, otub-2, pab-1, pabp-2, pafo-1, pak-2, panl-3, paqr-1,
paqr-2, par-2, pas-4, pash-1, patr-1, pbrm-1, pbs-1, pbs-2, pbs-3, pcca-1, pcf-11, pcn-1, pcrg-1, pde-12, pdhk-2, pdi-2, pdi-3, pdi-6, pdr-1, pdtf-1, perm-3, pfd-1, pfd-3, pfd-6, pgl-3,
phaf-1, phb-2, phip-1, phm-2, picd-1, pif-1, pifk-1A, pigm-1, piit-1, pinn-1, pir-2, pkc-3, pkg-2, pkhm-2, plp-2, plrg-1, pmlr-1, pms-2, pod-1, pola-1, pold-1, pole-1, polh-1, ppcd-1, ppfr-1,
ppk-3, ppm-1.A, ppm-1.G, ppm-2, pqbp-1.2, pqn-21, pqn-27, pqn-51, pqn-59, pqn-70, pqn-71, pqn-80, pqn-87, praf-3, prcc-1, prel-3, pri-2, prmt-1, prmt-5, prp-19, prp-40, prp-8, psf-3, ptrn-1, puf-9,
pus-1, R01E6.19, R01H5.2, R01H5.t1, R02D5.1, R02D5.20, R03E9.7, R03G8.4, R04A9.t1, R04D3.t2, R04D3.t3, R04E5.9, R04F11.2, R04F11.5, R05D7.2, R05G6.5, R06C1.10, R06C1.4, R06C1.8, R06F6.12, R07E5.16, R07G3.14, R08D7.4, R09E12.9, R10E11.10,
R11.t1, R11.t2, R11.t3, R119.3, R11A5.6, R11E3.1, R12C12.13, R12C12.6, R12E2.13, R12E2.18, R13A5.16, R144.16, R151.11, R151.12, R160.11, R186.3, R186.8, rab-11.1, rab-18, rab-5, rab-7, rabr-1, rad-23, rad-54.L, rad-54.L2,
rae-1, ran-1, ran-2, ran-5, rbc-2, rbd-1, rbg-1, rbg-2, rbg-3, rbm-12, rbm-3.1, rbm-3.2, rbm-39, rbm-5, rbm-7, rbpl-1, rbr-2, rcat-1, rcor-1, rde-10, rde-2, rde-8, rec-1, reps-1, rfc-4,
rfp-1, rheb-1, ric-19, rif-1.1, rme-4, rncs-1, rnf-1, rnf-121, rnp-6, rnr-1, rocf-1, romo-1, rpa-2, rpb-10, rpb-11, rpb-3, rpb-7, rpi-2, rpl-10a, rpl-11.2, rpl-12, rpl-13, rpl-13A, rpl-14, rpl-15,
rpl-17, rpl-18, rpl-18A, rpl-19, rpl-21, rpl-22, rpl-23, rpl-23A.2, rpl-24, rpl-26, rpl-28, rpl-29, rpl-3, rpl-30, rpl-31, rpl-32, rpl-35, rpl-35A, rpl-36, rpl-36A, rpl-37.1, rpl-37A, rpl-38, rpl-39, rpl-4,
rpl-41.2, rpl-5, rpl-6, rpl-7, rpl-7A, rpl-8, rpl-9, rplp-1, rpn-11, rpn-12, rpn-3, rpn-5, rpn-6.1, rpn-9, rpr-1, rps-10, rps-11, rps-12, rps-13, rps-14, rps-15, rps-15A, rps-17, rps-19, rps-20,
rps-21, rps-23, rps-24, rps-25, rps-26, rps-27, rps-27A, rps-28, rps-29, rps-3, rps-3A, rps-4, rps-5, rps-6, rps-7, rps-8, rps-9, rpsa-1, rpt-1, rpt-2, rpt-4, rrf-3, rsa-1, rsa-2, rsd-6,
rsl-24D1, rsp-1, rsp-2, rsp-3, rsp-5, rsp-6, rsp-7, rsr-1, rte-4, rtw-6, ruvb-2, sac-2, sam-4, sap-140, sar-1, sas-5, sas-6, sax-1, scc-1, scc-2, sco-1, scpr-1, scyl-1, sdc-2, sdha-1,
sdhd-1, sec-15, sec-22, sec-24.1, sec-3, sec-61.B, sec-61.G, sek-3, sel-9, sep-1, serp-1.1, serp-1.2, set-16, set-21, set-26, set-4, simr-1, sip-1, sir-2.2, ska-3, slc-25A32, sld-2, slmp-1, sls-2.1, sls-2.14,
sls-2.15, sls-2.17, sls-2.2, sls-2.4, sls-2.6, sls-2.8, sls-2.9, sly-1, sma-9, smap-1, smc-4, smc-5, smc-6, smgl-2, smo-1, smr-1, sms-3, smu-1, smy-2, sna-3, snb-1, snf-6, snpc-3.4, snr-1, snr-3,
snr-4, snr-6, snrp-3, snrp-40.1, snt-2, snu-13, snx-1, snx-13, snx-3, sod-4, sop-2, sop-3, sor-3, spas-1, spat-1, spat-2, spc-1, spcs-2, spd-1, spd-5, spe-39, spe-46, spe-48, spe-9, spgt-1,
spig-18, spin-4, spk-1, spn-4, spr-2, spr-5, sptf-3, sqd-1, sql-1, sqv-3, sqv-6, srbc-58, sre-1, srh-16, srh-17, srh-269, sri-5, srlf-7, srp-7, srpa-68, srpr-1.1, srpr-2.2, srr-10, stau-1, sti-1,
strm-1, suca-1, sucl-1, suco-1, suf-1, suox-1, sup-17, sup-35, sup-5, sup-6, supr-1, swp-1, swsn-3, swsn-6, swsn-7, syf-2, sym-3, sym-4, syp-2, syx-5, szy-20, T01B6.8, T01B6.9, T02E1.9, T03E6.13,
T03E6.t1, T03F7.14, T03F7.8, T03G6.t1, T04A8.17, T04A8.8, T04C10.7, T04C10.8, T04C12.18, T04C12.24, T04D3.t4, T05G5.17, T06C12.16, T06D8.11, T06D8.17, T06D8.9, T06E8.4, T06G6.13, T06G6.15, T07A9.12, T07E3.4, T07F8.4, T08B2.13, T08B2.t1, T08G5.18,
T08G5.3, T09F3.4, T10B10.t1, T10B10.t2, T10B5.13, T10B5.3, T10B5.4, T10B9.11, T10B9.12, T13C5.6, T14B4.3, T14F9.13, T14F9.t1, T14G11.1, T19A6.1, T19B4.8, T19B4.9, T19C3.11, T19H12.2, T20D4.13, T20F10.2, T20F7.1, T21B10.3, T21B4.18, T21B4.19,
T21B4.t1, T21C12.9, T22A3.11, T22A3.t1, T22C1.12, T23F1.8, T23F1.9, T23F1.t1, T23F1.t2, T23F11.10, T23F6.3, T23G11.11, T23G11.12, T23H2.3, T23H4.t1, T24B8.12, T24B8.22, T24B8.7, T24G10.2, T24H10.1, T24H7.6, T25C12.8, T25E4.3, T25E4.t1, T25G3.3,
T26A8.6, T26C11.t1, T26E3.4, T27A3.12, T27A3.9, T27A8.8, T28B11.12, T28B11.13, T28B4.14, T28B4.t1, T28C6.8, T28D6.10, T28D6.13, T28D6.15, T28F4.1, taf-10, taf-11.1, taf-4, tag-123, tag-280, tag-281, tag-294, tag-30, tag-325, tag-340,
tank-1, tars-1, tasp-1, tass-1, tatn-1, tba-2, tbc-14, tcab-1, tct-1, tdo-2, tdpt-1, teg-1, tfg-1, thoc-5, thoc-7, thum-1, tiar-1, tif-1A, tim-1, timm-17B.1, timm-23, tin-13, tin-9.2, tipn-1, tmed-10,
tmem-107, tomm-20, top-2, tos-1, tpa-1, tpxl-1, trap-1, trap-2, trap-3, trap-4, tre-1, trm-1, trm-2A, trpp-11, trr-1, try-3, try-5, tsn-1, tsp-21, tsr-2, ttb-1, ttc-37, ttc-4, ttc-5, ttc-7,
tts-1, tub-2, twf-2, twk-5, uba-1, ubc-12, ubc-25, ubc-3, ubc-6, ubc-7, ubc-9, ubq-2, ubql-1, ubxn-1, ubxn-2, ubxn-3, ucr-1, ucr-2.1, ucr-2.2, ufbp-1, ufd-2, ufd-3, uggt-1, ugt-12, ugt-20,
ulp-1, umps-1, unc-108, unc-14, unc-16, unc-33, unc-40, unc-50, unc-59, unc-69, unc-76, unc-85, uncp-18, usp-14, usp-3, usp-4, usp-48, usp28, vars-1, vbh-1, vdac-1, VF15C11L.1, VF15C11L.2, vha-1, vha-10,
vha-12, vha-13, vha-14, vha-15, vha-16, vha-17, vha-2, vha-3, vha-8, vha-9, vig-1, vnut-1, vpr-1, vps-32.1, vps-37, vps-4, vps-51, vps-60, vps-72, W01C8.13, W01C8.5, W01D2.3, W01D2.7, W01D2.9, W01G7.4,
W01H2.11, W02D9.2, W02G9.7, W02G9.t2, W02H3.t1, W02H5.11, W02H5.17, W02H5.2, W03B1.17, W03B1.5, W03C9.11, W03C9.5, W03C9.9, W03C9.t1, W03F8.4, W03G11.t1, W03H9.2, W04B5.3, W04B5.5, W04C9.2, W04C9.4, W04C9.6, W04D2.14, W04D2.7, W05B2.8,
W06B11.7, W06H8.5, W08E12.7, W08G11.6, W09C5.1, W09D6.t1, W09D6.t2, W09G10.t1, wapl-1, WBGene00195249, wbp-4, wdr-23, wdr-46, wdr-5.3, wee-1.3, wht-3, wip-1, wrt-3, wshc-2, wshc-4, wts-1, wve-1, wwp-1, xbp-1, xpo-3,
xrep-4, Y104H12A.t1, Y105C5A.1268, Y105C5A.1272, Y105C5B.1415, Y105C5B.t1, Y105C5B.t4, Y106G6D.5, Y111B2A.1, Y111B2A.12, Y111B2A.32, Y111B2A.34, Y116A8C.9, Y119D3B.12, Y119D3B.24, Y119D3B.t1, Y17G7B.18, Y17G7B.21, Y17G7B.25, Y17G9B.5, Y18D10A.3, Y18D10A.4, Y22D7AL.10, Y22D7AL.4, Y23H5B.10,
Y23H5B.13, Y23H5B.7, Y24D9A.10, Y24D9A.11, Y24D9A.14, Y24D9A.6, Y24D9A.9, Y24D9B.1, Y25C1A.8, Y26D4A.21, Y32B12B.2, Y34B4A.7, Y34D9A.3, Y37A1B.332, Y37A1B.333, Y37A1B.336, Y37A1B.337, Y37B11A.3, Y37E11AM.2, Y37E11C.3, Y37E3.26, Y37E3.28, Y38A10A.10, Y38A10A.8, Y38E10A.22,
Y38E10A.24, Y38E10A.t1, Y38F2AL.10, Y38F2AL.12, Y38F2AL.8, Y38F2AR.14, Y38F2AR.16, Y39A1A.21, Y39A1A.22, Y39A1A.29, Y39B6A.34, Y39B6A.37, Y39B6A.43, Y39B6A.t9, Y39E4B.6, Y39G10AR.24, Y39G10AR.26, Y39G8B.2, Y40B1B.10, Y40C5A.16, Y40C5A.17, Y41C4A.11, Y41C4A.23, Y41C4A.9, Y41D4A.4,
Y41D4A.6, Y41D4B.4, Y41E3.1, Y41E3.459, Y43F8B.2, Y43F8C.22, Y43F8C.3, Y45F10D.7, Y45G12B.2, Y46E12BL.2, Y46E12BL.9, Y47D3A.1, Y48A6B.3, Y48A6C.4, Y48B6A.21, Y48G1C.8, Y48G8AL.17, Y48G8AL.18, Y48G8AL.19, Y49E10.16, Y49F6B.2, Y4C6B.3, Y4C6B.t1, Y50D4C.5, Y51A2D.13,
Y51H4A.939, Y51H7C.3, Y51H7C.7, Y52B11A.19, Y52B11A.3, Y53C12A.3, Y53C12B.1, Y53F4B.11, Y53F4B.47, Y53F4B.48, Y53F4B.54, Y53F4B.9, Y53G8AM.8, Y54E10BR.2, Y54F10BM.9, Y54G11A.17, Y54G11A.2, Y54G11A.7, Y54G2A.26, Y54G2A.44, Y54G2A.58, Y54G2A.65, Y54G2A.t5, Y55F3AM.9, Y55F3AR.2,
Y55F3BR.1, Y55F3BR.17, Y55F3BR.9, Y57A10A.38, Y57E12AL.1, Y57E12AL.6, Y57G11C.3, Y59A8B.24, Y59A8B.37, Y59C2A.2, Y59E1B.5, Y59E1B.t2, Y59E9AL.36, Y62E10A.20, Y62F5A.12, Y65B4BR.10, Y67H2A.2, Y69A2AR.18, Y69A2AR.39, Y69E1A.15, Y71A12B.30, Y71A12B.31, Y71D11A.7, Y71F9AL.12, Y71F9AL.19,
Y71F9AL.21, Y71F9AL.8, Y71F9AL.9, Y71G12B.13, Y71G12B.30, Y71H2AM.20, Y71H2AM.3, Y71H2AM.6, Y73B6BL.283, Y73B6BL.t1, Y73F8A.26, Y74C9A.6, Y75B12B.11, Y75B12B.12, Y75B12B.16, Y75B12B.3, Y75B8A.18, Y75B8A.19, Y75B8A.23, Y75B8A.49, Y75B8A.7, Y76A2B.t2, Y76B12C.6, Y77E11A.7, Y7A9D.62,
Y7A9D.63, Y7A9D.64, Y7A9D.65, Y7A9D.t1, Y81G3A.1, Y82E9BR.27, Y82E9BR.3, Y82E9BR.30, Y82E9BR.t1, Y87G2A.1, Y87G2A.18, Y92H12BR.2, Y92H12BR.3, Y94H6A.3, Y94H6A.5, Y97E10C.t1, yju-2, zak-1, ZC449.10, ZC449.t1, ZC455.t1, ZC47.8, ZC477.3, ZC506.1, zen-4,
zfp-1, zfr-1, zip-1, zip-2, zip-4, zipt-9, ZK1290.14, ZK1321.4, ZK20.10, ZK20.8, ZK20.9, ZK40.7, ZK484.10, ZK484.6, ZK484.9, ZK507.t1, ZK546.18, ZK563.8, ZK563.t1, ZK593.13, ZK593.14, ZK622.1, ZK622.6, ZK632.9, ZK643.9,
ZK697.16, ZK783.8, ZK783.t1, ZK792.10, ZK822.t1, ZK829.13, ZK829.7, ZK899.10, ZK899.9, ZK899.t1, ZK909.3, ZK930.13, ZK970.10, ZK970.11, ZK994.7, ZK994.t2, znf-598, znf-706, ztf-7, zwl-1, zyg-1, zyg-11
